# increased susceptibility to diet-induced obesity

Organism: Rattus norvegicus
Source: Rat Genome Database, Mammalian Phenotype annotations

more likely to become excessively overweight or to increase fat in the subcutaneous connective tissue as a result of consuming a diet geared to increase body fat

Genes whose perturbation gives this phenotype (1):
- Krtcap3 (keratinocyte associated protein 3): PMID:36212147

Identifier: MP:0005658
Synonyms: decreased resistance to diet-induced obesity
Parent terms: is a decreased energy expenditure; is a increased susceptibility to weight gain
